Organism: Homo sapiens
Source: GenCC gene-disease validity submissions

Genes (1):
- IRF8 (interferon regulatory factor 8): limited (autosomal dominant, Ambry Genetics); strong (autosomal dominant, Illumina) PMID:21524210 PMID:23623495; strong (autosomal dominant, Labcorp Genetics (formerly Invitae)) PMID:21524210; supportive (autosomal dominant, Orphanet); 1 more

Disease: Mendelian susceptibility to mycobacterial diseases due to partial IRF8 deficiency
Identifier: MONDO:0013957
